NU7026
Homo sapiens, Probes & Drugs

Targets (5):
- MTOR (mechanistic target of rapamycin kinase): biochemical pActivity 5.19; cellular pActivity 5.19
- PIK3CA (phosphatidylinositol-4,5-bisphosphate 3-kinase catalytic subunit alpha): biochemical pActivity 4.89
- PIK3R1 (phosphoinositide-3-kinase regulatory subunit 1): biochemical pActivity 4.89
- PRKDC (protein kinase, DNA-activated, catalytic subunit): inhibitor; biochemical pActivity 6.64; cellular pActivity 6.64
- RORC (RAR related orphan receptor C): biochemical pActivity 4.45
